Factor: Med1 (mediator complex subunit 1)
Organism: Mus musculus
Source: ChIP-Atlas target genes
Method: ChIP-seq peaks within 1 kb of the transcription start site, averaged over public experiments; at most 1,000 genes are listed

Genes ranked by mean peak score (1000):
Eapp, Rdm1, Sspn, Gtf3c6, Poldip3, Tti2, Tex14, Hnrnpa2b1, Cbx3, Alyref2, Dynlt2a2, Dynlt2a3, Ddx17, Tcte3, Ermardl2, Ermardl1, Lamp1, Ermard, Rbm39, Cdk12, Mapkapk5, Grcc10, Denr, Atp5pb, Wdr77,
H3c6, H4c14, H4c3, Nme1, H2ac19, H2ac18, Zzz3, Aldh18a1, H2bc4, H2ac6, Banp, Cltc, U2surp, Psmb2, Slc39a10, Tsn, Rps3a1, Zfp335, H4f16, Psmd12, Mapk14, Zfp661, H3c14, H2bc18, Vars1,
D17H6S56E-5, H3c15, Sde2, Amdhd2, Tomm20, H3c13, Slc39a13, Adnp, H4c11, Polr2e, Hspa9, Zbtb40, Ddhd2, Mrps5, Nme6, Septin7, Ubtd1, Mms19, Mt1, Puf60, Zbtb2, Psmd5, Slc25a25, Akap11, Ankle2,
Rps28, Ndufa7, Naa35, Txnip, Rps19, H1f2, Hnrnph3, Get4, Supt5, Ddx59, Qrich1, Epc2, Zfp740, Mt2, Pbld2, Washc2, Srp19, H4c18, Tmem222, Xpnpep3, St13, Rraga, Ppp4r3b, Ap1g1, Polr3f,
Dzank1, Gpr19, Rnpc3, Tbck, Aimp1, Hspa4, Spg11, Prdx1, Rab33b, Ercc6l2, Usp19, Tatdn3, Nsl1, Asmt, Matr3, Styxl1, Mdh2, Gabarap, H2bc21, H2ac20, H2ac21, Lrp6, Zfp655, Rbpj, Cacybp,
Cul5, Snx5, Mgme1, Gpr137, Bad, Nfyc, H2bc6, Rps7, Rcbtb1, Babam2, Vdac2, H2bc12, H2ac12, Ddx20, Rbks, Ube2d3, Psmg2, Cep76, Uspl1, Trap1, Eif5, Zfp62, H3c7, Cipc, Ddit3,
Pcbp1, Mpp7, Aspscr1, Ssbp1, Rps12, Trpm7, Pdap1, Bud31, Faf1, Mcoln1, Nup85, Rpl26, Egln2, Ssmem1, H1f4, Eif4a3, Crebzf, Mfsd1, Tmem209, H2ac24, Nsun2, H2bc24, H2bc23, H2ac23, Cnbp,
Mob1b, Mrps18c, Helq, Ireb2, Slc35b1, Map3k7, Unk, Ncoa4, Srd5a1, Cdc5l, Rps27a, Clhc1, Rbbp5, Nup153, Sec23ip, Srebf1, Sugp2, Armc6, Luc7l2, Nudt1, Rmnd1, Dcph1, Mrps7, Gga3, Gtf2a1,
Atf4, Sbno1, Phf14, Slc5a6, Atraid, Caprin1, Slc3a2, Micos10, Spata2, Rnf114, Fitm2, Hnrnpf, Srsf10, B230219D22Rik, Cct8, Mdm2, Snx3, Ankfy1, Camk2d, Rragc, Utp3, Urgcp, Prpf40b, Haspin, Smndc1,
Kctd5, Rfesd, Tomt, Arl8b, Atg10, Fyco1, H2bc9, H4c4, Cap1, H3f3b, Smim10l1, Lamtor1, Ubxn1, H4c17, Coq9, Ciapin1, Tnfaip3, Stxbp4, Cox11, Iscu, Dnajb4, Zranb2, Ube2j2, Agk, Hexa,
Ankrd12, Eftud2, Dnaaf19, Thumpd3, Nptn, Ranbp2, Aff4, Vps4a, Skp1, Tmco1, Gtf2h1, Bax, Fubp1, Supv3l1, Atp6v0d1, Btbd8, Ptrh2, Tcf25, Sart3, Vmp1, Washc5, Nsmce2, Mrpl45, Rpl10a, Hjurp,
A730008H23Rik, Mtg1, Tdp2, Acot13, Smarca5, Phf12, Dhx8, Arf3, H4c12, Ccar1, Mtf2, Rmi1, Hnrnpk, Rnf115, Polr3c, Sphk2, Mrpl39, Slc25a28, Cactin, Hps5, Canx, Slc25a11, Rnf167, Coxfa4, Txnl4a,
Naa12, Prpf3, Gtf3c4, Ddx31, Rbm25, Taf9, Rad17, Ak6, Ilf3, Thoc1, Npm1, Ftl1, Ipo13, Rabl2, Rc3h2, Smg7, Xpc, Lsm3, Aip, Mmaa, Zmym6, Nop14, Grk4, Spdl1, Ppp4r3a,
Nsun3, Vwa8, Ankrd40, Cox7a2l, Marchf8, Rev1, Edrf1, Hbp1, Ttc14, Rps29, Rpl18, Epc1, Khdrbs1, Ccdc126, Ndufs7, Cln5, Vps33a, Ptp4a2, Acp2, Ube2q1, Dido1, Pes1, Myl12a, Supt16, H4c9,
Esyt2, Commd9, Sumf1, Ttc32, Vdac3, Fubp3, Trmt2a, Ranbp1, Mfsd8, Cct4, Actr3, Upf3a, Lyrm4, Fars2, Eif3a, Eprs1, Sec62, Actr10, Foxj3, Mob1a, H1f3, Sec24a, Ubr4, Scamp5, Mier1,
Kazald1, Mms22l, Polr2a, Mysm1, Slc33a1, Neurl2, Ctsa, Rab3gap2, Dguok, H2bc13, H2ac13, Rpl21, Stam, Map2k2, Spata33, Chmp1a, Atf2, Eif4g2, Bckdha, Eif4b, Zfat, Top3a, Smcr8, Mbtps1, Rpp38,
Dpy19l4, Ubb, AW549877, Rhbdd3, Ewsr1, Sae1, Nup54, Smim14, Frg2f1, Exosc5, Cdc34, Oasl1, Btbd10, H2az1, Dcp1a, Drg2, Zfp317, Ccnt1, Sap18b, Sap18, H3c2, Vps11, Zfx, Nol11, Rab5a,
Polr1has, Polr1h, Nckap1, Srsf2, Mfsd11, Rexo1, Ift46, Cfap97, Calr, Rpl7a, Med22, Mrpl12, Ccnl1, Brf1, Mrpl1, Seh1l, Cc2d1b, Pcmtd1, Asxl2, Usp32, Wdr27, 1600012H06Rik, Ppp1r10, Snx18, Slc18a1,
Atp6v1b2, Rbm26, Tspyl1, Ggnbp2, Clcn7, Tbc1d13, H2bc1, H2ac1, Catsperd, H2ax, Ska3, Mrpl57, Abhd10, Vapa, Srek1, Abhd18, Mrps18b, Gid8, Tnrc6b, Ergic2, Rae1, Matcap2, Calm3, Dync1li2, Fam149b,
Ecd, Ddx5, Lonp1, Tada3, Arpc4, Cnpy2, Cops7a, Lactb2, H2bc22, H2ac22, Tmem134, Picalm, Rad9a, Mtch2, Thrap3, Raf1, Pet117, Kat14, Klf11, Dhx32, Dnajc13, Cep95, Idh1, 2410002F23Rik, Rpl9,
Lias, Srd5a3, Gga1, Acox1, Cnot8, Dnai4, Klhdc4, Spns1, Trmo, Mettl25, Ccdc59, Mrpl30, Mitd1, Naa40, Pcif1, Srsf4, Golga5, Crebrf, H3c10, Smg5, Pmf1, Nudt9, Vps4b, Zfp623, Uchl5,
Ro60, Tubgcp5, Ciz1, Ndufa10, Fam76a, Sgo1, Zc3h6, Nampt, Anapc11, Alyref, Phf7, Bap1, Pcbp2, Pcm1, Kat6a, Gmfb, Zfp292, Stx4a, Stk38l, Top3b, Rnf4, Ddx42, Tzmp1, Mak16, Eif4g1,
Ten1, Atp6v1h, Ufm1, Srsf1, Mymx, Bkgd, Ccdc47, Dnaaf10, Pno1, Eif4e2, Ubac2, Osbpl1a, Ctnnb1, Ctcf, Nr1d1, Anln, Alg12, Cfap20, Rlf, Ndufc2, Adk, Mcl1, Eif1, Cd63, Tor1aip2,
Gpx1, Zfp207, Fam227b, Dtwd1, Rpl23, Creld2, Slc30a5, Atp5mc2, Cep63, Anapc13, Nr1d2, Bag6, Mknk2, Sfi1, Ikzf5, Acadsb, Ccdc9, Lsm14a, Csde1, Yif1b, Pfkm, H3c3, Nup133, Sun1, Tmem41b,
Hspe1, Hspd1, Thap1, Krr1, Ncln, Dyrk1a, Sec61b, Alg2, Nat10, Nipsnap2, Retreg2, Cnppd1, Usp53, Ddx39b, Nek4, Drg1, H4c6, Kxd1, Yeats4, Dpp7, Pole4, Gabpb2, Nabp1, Med23, Zfp341,
Jtb, Slf2, Gpatch8, Hadha, Nrbf2, Nolc1, Ppp3r1, Phf5a, Aco2, Ptgr2, Timm44, Cnpy3, Atp6v1c1, Ap5z1, Slc25a4, Pip4p1, Bzw1, Gpatch3, Srcap, Pcnx3, Map3k11, Naa38, Cyb5d1, Rmc1, Guf1,
Sf3b3, Pop7, Cog4, Snrnp27, Ints12, Gstcd, Dbr1, Clptm1l, Ints13, Fgfr1op2, Srsf3, Sema4b, H2bc15, H2ac15, Dzip3, Cip2a, Nfat5, Gnpda1, Cstf1, Aurka, Taco1, Sirt1, Rsl24d1, Lcorl, Zfp91,
Fra10ac1, Lrrc59, Senp1, Mtmr3, Trib1, Slc35a1, Hint3, Gna13, Hadhb, Wtap, Nol9, Micu2, Cd2ap, Mcts2, Atf7, Ubxn4, Ppp1r12a, H4c8, Rnf139, Rpl5, Nktr, Blcap, Cd164, Mrpl21, Ighmbp2,
Hsp90aa1, Uhrf2, Msl1, Susd6, Nup50, Rchy1, Dars1, Atxn2l, Lrr1, Tas1r1, Naa50, Nop58, Psph, Cct6a, Utp15, Ankra2, Serac1, Gtf2h5, Gin1, Slmap, Nucleolin, Gorab, Zfp219, Kin, Atp5f1c,
Zpbp, Dus1l, Tmem183a, Dagla, Mrpl11, Exosc4, Tmem39a, Dhps, Ube4b, Emc7, Sh3glb1, Actb, Ist1, Trip4, Tmem129, Tacc3, Hmgxb3, Atg5, Hnrnpa3, Marchf7, Ptges3, Gdi2, Riok2, Septin2, Cops8,
BC004004, Topors, Tsc1, Akap10, Hapstr1, Med28, B9d1, Xylb, Pten, Cpsf1, Eif1ad, Banf1, Hdlbp, Zfp512, Pbrm1, Sdhaf2, Cpsf7, Ndc80, Osgep, Apex1, Herc1, Ap3m1, Rab21, Smarcd2, Smdt1,
Syn2, Rab7, H2ac25, Atf1, Slc61a1, Mapk6, Ncbp2, Ncbp2as2, Stag3, Gpc2, Sdf4, B3galt6, Epg5, Dohh, Psmd1, Ilrun, Pikfyve, Rpl34, Bhlhe40, Atp7a, Ino80, Aasdh, Mre11a, Ankrd49, Nfx1,
Prrc2c, Trp53rkb, Tfrc, Nanp, Nbn, Srsf7, Rpl27a, Cox20, Asph, Lpxn, Fbxw7, Opa1, Mau2, Ppm1a, Htra2, Rab6a, Mbd3, Rpl12, Lrsam1, Cdk5rap1, Atp5mg, Naca, Mtrex, Dhx29, Setd5,
Arfgef2, Ncapg2, Trappc8, A430005L14Rik, Asxl1, Pabpc4, Pih1d1, Aldh16a1, Laptm4a, Zbtb8os, Rbbp4, Cct5, Atpsckmt, Selenof, Hs2st1, Zxdc, Cox18, Dhx9, Zfp566, Dclre1b, Ap4b1, Rufy1, Spty2d1, Hmga1, Ate1,
Rpl34-ps1, Slc35b4, Dcaf10, Ppcs, Stam2, Alkbh5, Yipf2, Timm29, Gclm, Otud7b, Zmynd12, Etf1, Ppip5k2, Nvl, Bptf, Nup58, Sugp1, Thap7, Washc1, Rps20, Zfp943, Zfp942, Pabpc1, Kpna2, Nup62,
Isy1, Il4i1b, Slc15a4, Phb2, Emg1, Zfp609, Tor1aip1, Oser1, Timm13, Josd2, Slc35e3, Trim59, Slc36a1, Akt1s1, Atf5, Lrrc58, Mtdh, Serf2, Wdr36, Birc6, Chrac1, Hacl2, Akap1, Fnip2, Dnajb12,
Pgk1, Rpl35a, Iqcg, Atxn7l3, Hells, Lsm8, Hmox1, Ubald1, Atp6v1e1, Snapin, Tbc1d17, Rps23, Kctd20, Nsfl1c, Pkn2, H3c11, H2ac8, Copb2, Tbc1d7, Tbrg4, Ptp4a1, Polr2b, Noa1, Ran, Ubap2l,
Ltap1, Ube2z, Calm1, Wdr45b, Vps26c, Ube2d2a, Oard1, Pak1ip1, Wwp1, Tmem65, Zfp729a, Taf1d, Upf2, Mthfr, Clcn6, Mafg, Gnb2, Mrtfb, Tpr, Odr4, Thumpd2, Lmnb1, Pafah1b2, Wdhd1, Socs4,
Rbm34, Arl14ep, Supt4a, Mideas, Mrpl27, Eme1, Tab1, Chaf1a, Mrpl40, Hira, Lrif1, Brca2, Kpnb1, Mettl16, Slc30a1, Rnf220, Rpl27, Ube2i, Fam168b, Wdr4, Cwc22, Nagk, Atxn3, Vti1b, Med1,
H2bc14, H2bc8, Gm45927, Clk2, Rps6, Brd2, Arf6, H2ac10, H2ac11, Mterf1a, Arl2, Gtf2f1, Dhx35, Fnbp4, Zwilch, Tank, Myef2, Tmem242, Nfya, H2bc11, Yy1, Cdk4, Tsc22d1, Mrpl44, Hmga1b
